# regulation of transcription by RNA polymerase II

Organism: Mus musculus
Source: miEAA, miRPathDB GO Biological process mature

microRNAs (8):
- mmu-miR-369-5p
- mmu-miR-1932
- mmu-miR-135a-5p
- mmu-miR-713
- mmu-miR-186-5p
- mmu-miR-135b-5p
- mmu-miR-133b-3p
- mmu-miR-450a-5p
